aerobic respiration
Schizosaccharomyces pombe, Gene Ontology annotations

The enzymatic release of energy from inorganic and organic compounds (especially carbohydrates and fats) which requires oxygen as the terminal electron acceptor.

Identifier: GO:0009060
Parent terms: is a cellular respiration
Child terms with annotated genes: pyruvate decarboxylation to acetyl-CoA (7); glycolytic process (13); tricarboxylic acid cycle (17); oxidative phosphorylation (47); aerobic electron transport chain (29)
Aspect: biological process
Evidence codes: IBA biological aspect of ancestor; IEA electronic annotation

Genes annotated directly (2):
- cox1 (cytochrome oxidase subunit 1): involved in, IEA; IBA
- sdh2 (succinate dehydrogenase iron-sulfur subunit protein): involved in, IBA

Further genes annotated to more specific terms (78):
atp15 eno101 cob1 qcr2 lat1 cox6 cox2 qcr8 tdh1 atp8 cox9 kgd4 pgk1 idh1 atp18 cox5 pdb1 aco2 pgi1 cox13 cox12 pyk1 atp19 atp5 inh1
emi5 atp3 pfk1 atp2 erv1 fba1 tpi1 kgd2 sdh1 atp20 tim18 nde1 cox7 qcr9 cit1 atp7 atp4 pkp1 SPOM_SPAC16E8.17C hxk1 gpm1 tim11 idh2 atp9 kgd1
cox3 eno102 aco1 ndi1 atp16 cyc1 atp14 cox4 idp1 pdx1 atp6 dld1 fum1 rip1 cyt1 qcr6 hxk2 pda1 atp1 atp17 qcr7 gpd3 sdh3 cox8 mdh1
SPOM_SPAC10F6.17C lsc2 qcr10
